Disease: Fanconi anemia complementation group F
Species: Xenopus tropicalis
Database: Alliance of Genome Resources disease annotations
Description: A Fanconi anemia that has material basis in homozygous or compound heterozygous mutation in the FANCF gene on chromosome 11p15.
Identifier: DOID:0111088
Synonyms: FANCF; FANCF-RELATED DISORDERS
Parent terms: is a monogenic disease; is a Fanconi anemia
Evidence codes: IEA electronic annotation

Associated genes (1):
- fancf (FA complementation group F): implicated via orthology, IEA based on FANCF (Hsa)
